microRNA set: mir-338
Species: Rattus norvegicus
Database: miEAA, miRBase Family precursor

microRNAs (1):
- rno-mir-338
